NONMMUG027035
Mus musculus, miEAA, NPInter mature

microRNAs (6):
mmu-miR-1928, mmu-miR-1962, mmu-miR-320-3p, mmu-miR-485-5p, mmu-miR-7239-3p, mmu-miR-760-3p
